# PMC7531330-Table 4.xlsx-Down-Unnamed 6

Organism: Homo sapiens
Source: Enrichr library Rummagene signatures
Set type: gene sets mined from supplementary tables of open-access papers
Resource: https://rummagene.com/

Labelled down (32):
ANGPTL4, ANKHD1, ANKHD1-EIF4EBP3, ATG10, BCKDHA, BCL2L2, CRYL1, DHFR, DHFR2, DSC2, FOSL1, GPR63, IL15RA, LTK, MT-ND3, MT-ND4L, NBEA, PBXIP1, PCCA, PDK3, RAB43, RBM48, TAP2, TET1, TMEM45A,
ZFHX4, ZNF235, ZNG1A, ZNG1B, ZNG1C, ZNG1E, ZNG1F

Study: PMC7531330
